Organism: Homo sapiens
Source: Harmonizome dataset HMDB Metabolites of Enzymes
Set type: metabolite
Association: protein-metabolite associations by manual literature curation
Measurement: association by literature curation

Genes (34):
- CPT1B (carnitine palmitoyltransferase 1B)
- CETP (cholesteryl ester transfer protein)
- MOGAT3 (monoacylglycerol O-acyltransferase 3)
- PNLIPRP1 (pancreatic lipase related protein 1)
- APOA5 (apolipoprotein A5)
- MGLL (monoglyceride lipase)
- LIPG (lipase G, endothelial type)
- DGAT2 (diacylglycerol O-acyltransferase 2)
- APOA1 (apolipoprotein A1)
- DGAT1 (diacylglycerol O-acyltransferase 1)
- P4HB (prolyl 4-hydroxylase subunit beta)
- CES1 (carboxylesterase 1)
- MOGAT2 (monoacylglycerol O-acyltransferase 2)
- LPL (lipoprotein lipase)
- PNLIPRP2 (pancreatic lipase related protein 2 (gene/pseudogene))
- PNLIP (pancreatic lipase)
- MOGAT1 (monoacylglycerol O-acyltransferase 1)
- LIPE (lipase E, hormone sensitive type)
- APOA4 (apolipoprotein A4)
- PLB1 (phospholipase B1)
- CD36 (CD36 molecule (CD36 blood group))
- APOE (apolipoprotein E)
- APOC3 (apolipoprotein C3)
- PNPLA3 (patatin like domain 3, 1-acylglycerol-3-phosphate O-acyltransferase)
- LIPF (lipase F, gastric type)
- MTTP (microsomal triglyceride transfer protein)
- LIPA (lipase A, lysosomal acid type)
- PNPLA4 (patatin like domain 4, phospholipase and triacylglycerol lipase)
- CPT1A (carnitine palmitoyltransferase 1A)
- CPT2 (carnitine palmitoyltransferase 2)
- SLC27A1 (solute carrier family 27 member 1)
- APOB (apolipoprotein B)
- LIPC (lipase C, hepatic type)
- CEL (carboxyl ester lipase)

Set: TG(14:0/20:2n6/20:5(5Z,8Z,11Z,14Z,17Z))
Link: http://www.hmdb.ca/metabolites/HMDB42597
